Organism: Homo sapiens
Source: Harmonizome dataset HMDB Metabolites of Enzymes
Set type: metabolite
Association: protein-metabolite associations by manual literature curation
Measurement: association by literature curation

Genes (9):
- SLCO1B3 (solute carrier organic anion transporter family member 1B3)
- FABP6 (fatty acid binding protein 6)
- SLCO4A1 (solute carrier organic anion transporter family member 4A1)
- SLC10A1 (solute carrier family 10 member 1)
- ABCC3 (ATP binding cassette subfamily C member 3)
- SLC10A2 (solute carrier family 10 member 2)
- SLCO1B1 (solute carrier organic anion transporter family member 1B1)
- ABCB11 (ATP binding cassette subfamily B member 11)
- SLCO1A2 (solute carrier organic anion transporter family member 1A2)

Gene set: Muricholic acid
Link: http://www.hmdb.ca/metabolites/HMDB00865
